Organism: Gallus gallus
Source: Gene Ontology annotations
Aspect: molecular function
Evidence codes: IBA biological aspect of ancestor; IEA electronic annotation; ISS sequence or structural similarity

Genes annotated directly (3):
- KCNAB1 (potassium voltage-gated channel subfamily A member regulatory beta subunit 1): enables, ISS
- LBR (lamin B receptor): enables, IEA; ISS
- QDPR (quinoid dihydropteridine reductase): enables, IBA

Genes annotated directly: enables, IEA (4):
NDOR1 MTRR GRHPR DECR1

GO term: NADPH binding
Binding to the reduced form, NADPH, of nicotinamide-adenine dinucleotide phosphate, a coenzyme involved in many redox and biosynthetic reactions.
Identifier: GO:0070402
Synonyms: NADP (reduced) binding; reduced NADP binding; reduced nicotinamide adenine dinucleotide phosphate binding
Parent terms: is a anion binding; is a NADP binding
